ENTINOSTAT
Homo sapiens, Enrichr library DGIdb Drug Targets 2024

Set type: protein targets of a drug or compound
Resource: https://dgidb.org/

Genes (14):
- ATAD5 (ATPase family AAA domain containing 5)
- CFTR (CF transmembrane conductance regulator)
- HDAC1 (histone deacetylase 1)
- HDAC10 (histone deacetylase 10)
- HDAC11 (histone deacetylase 11)
- HDAC2 (histone deacetylase 2)
- HDAC3 (histone deacetylase 3)
- HDAC4 (histone deacetylase 4)
- HDAC5 (histone deacetylase 5)
- HDAC6 (histone deacetylase 6)
- HDAC7 (histone deacetylase 7)
- HDAC8 (histone deacetylase 8)
- HDAC9 (histone deacetylase 9)
- YES1 (YES proto-oncogene 1, Src family tyrosine kinase)
